Organism: Mus musculus
Source: Alliance of Genome Resources disease annotations
Evidence codes: IEA electronic annotation

Associated genes (2):
- Ddr2 (discoidin domain receptor family, member 2): implicated via orthology, IEA based on DDR2 (Hsa)
- Ifitm1 (interferon induced transmembrane protein 1): implicated via orthology, IEA based on IFITM1 (Hsa)

Disease: adenosquamous gallbladder carcinoma
A gallbladder carcinoma that derives from squamous cells and gland-like cells.
Identifier: DOID:5627
Synonyms: adenosquamous carcinoma of gallbladder; adenosquamous carcinoma of the gallbladder
Parent terms: is a adenosquamous carcinoma; is a gallbladder carcinoma
